Organism: Xenopus laevis
Source: Gene Ontology annotations
Aspect: molecular function
Evidence codes: IEA electronic annotation

Genes annotated directly (2):
- ttll1.L (tubulin tyrosine ligase like 1 L homeolog): enables, IEA
- ttll1.S (tubulin tyrosine ligase like 1 S homeolog): enables, IEA

GO term: tubulin-glutamic acid ligase activity
Catalysis of the posttranslational transfer of one or more glutamate residues to the gamma-carboxyl group(s) of one or more specific glutamate residues on a tubulin molecule.
Identifier: GO:0070740
Synonyms: tubulin glutamylase activity; tubulin-glutamate ligase activity
Parent terms: is a protein-glutamic acid ligase activity
